# synapse assembly involved in innervation

Organism: Danio rerio
Source: ZFIN single-gene phenotypes, by affected structure or process
Aspect: biological process

The assembly of a synapse within a target tissue in which a nerve is invading.

Genes whose perturbation gives this phenotype (1):
- fus (FUS DNA/RNA binding protein): (disrupted) fus<sa15506/sa15506> ZDB-PUB-200508-10

Identifier: GO:0060386
Synonyms: synapse biogenesis involved in innervation; synaptogenesis involved in innervation
Parent terms: is a synapse assembly; part of innervation
